GO term: adhesion of symbiont to host
Species: Macaca mulatta
Database: Gene Ontology annotations
Description: The attachment of a symbiont to its host via either adhesion molecules, general stickiness, or other mechanisms. The host is defined as the larger of the organisms involved in a symbiotic interaction.
Identifier: GO:0044406
Synonyms: adhesion to other organism involved in symbiotic interaction
Parent terms: is a biological process involved in interaction with host
Child terms with annotated genes: adhesion of symbiont to host cell (9)
Aspect: biological process
Evidence codes: IEA electronic annotation

Genes annotated directly (3):
- SCARB1 (scavenger receptor class B member 1): involved in, IEA
- NECTIN2 (nectin cell adhesion molecule 2): involved in, IEA
- ICAM1 (intercellular adhesion molecule 1): involved in, IEA

Further genes annotated to more specific terms (7):
- ACE2 (angiotensin converting enzyme 2)
- CD209 (CD209 molecule)
- CD209L2 (C-type lectin CD209L2)
- GAS6 (growth arrest specific 6)
- HSP90AB1 (heat shock protein 90 alpha family class B member 1)
- LRRC15 (leucine rich repeat containing 15)
- TMPRSS2 (transmembrane serine protease 2)
